Organism: Homo sapiens
Source: Harmonizome dataset GeneSigDB Published Gene Signatures
Set type: PubMedID
Association: gene-PubMedID associations by PubMedID of publication reporting gene signature
Measurement: association by data aggregation

Genes (49):
AGER, AGL, AGTR1, ASL, ATF4, CACNB2, CALB1, CBX3, CCNE1, CDC42, CHI3L2, ENPP1, F2R, FDFT1, FOSL1, HPN, KPNA1, LGALS7, LTF, MAPK7, MAPK9, MFN1, MMP16, MPI, MRPL3,
MTHFD1, MYCN, MYH9, NAGLU, NDUFA5, NMU, NNMT, NR1H4, NRG1, PCYT2, RPL36AL, SEMA3B, SF3B3, SRM, STAT5B, STK4, SYT1, TAF12, TEAD1, TGFBI, UQCRC2, VAV2, ZNF177, ZNF268

Set: 12782714-TableS3c
Study: PMID:12782714
Link: http://genesigdb.org/genesigdb/signaturedetail.jsp?signatureId=12782714-TableS3c
